Kinase: PIK3C3 (phosphatidylinositol 3-kinase catalytic subunit type 3)
Organism: Homo sapiens
Source: PTMsigDB
Category: kinase substrate sites from in vitro kinase-to-phosphosite screens

Substrates and sites (1):
- PIK3C3 (phosphatidylinositol 3-kinase catalytic subunit type 3): S243; S244; S249; S279; S261
